nitric oxide dioxygenase [NAD(P)H] activity
Dictyostelium discoideum, Gene Ontology annotations

Catalysis of the reaction: 2 NO + 2 O2 + NAD(P)H + H+ = 2 nitrate + NAD(P)+.

Identifier: GO:0008941
Parent terms: is a oxidoreductase activity, acting on paired donors, with incorporation or reduction of molecular oxygen, NAD(P)H as one donor, and incorporation of two atoms of oxygen into one donor
Aspect: molecular function
Evidence codes: IBA biological aspect of ancestor; IEA electronic annotation

Genes annotated directly (2):
- fhbA (hypothetical protein): enables, IEA; IBA
- fhbB (hypothetical protein): enables, IEA; IBA
